# Chronic arthritis

Organism: Homo sapiens
Source: DisGeNET, all sources
Class: Disease or Syndrome

Score below 0.1, mostly text-mined (30):
- IL1B (interleukin 1 beta)
- IL1A (interleukin 1 alpha)
- NFAT5 (nuclear factor of activated T cells 5)
- CD80 (CD80 molecule)
- CD86 (CD86 molecule)
- LRBA (LPS responsive beige-like anchor protein)
- COMP (cartilage oligomeric matrix protein)
- DUSP1 (dual specificity phosphatase 1)
- GPI (glucose-6-phosphate isomerase)
- GSTM1 (glutathione S-transferase mu 1)
- IL9 (interleukin 9)
- IL10 (interleukin 10)
- MEFV (MEFV innate immunity regulator, pyrin)
- MTX1 (metaxin 1)
- NGF (nerve growth factor)
- GNE (glucosamine (UDP-N-acetyl)-2-epimerase/N-acetylmannosamine kinase)
- NR4A2 (nuclear receptor subfamily 4 group A member 2)
- PTGS1 (prostaglandin-endoperoxide synthase 1)
- PTGS2 (prostaglandin-endoperoxide synthase 2)
- ACAD8 (acyl-CoA dehydrogenase family member 8)
- IL22 (interleukin 22)
- ZBTB7A (zinc finger and BTB domain containing 7A)
- IL23A (interleukin 23 subunit alpha)
- BANK1 (B cell scaffold protein with ankyrin repeats 1)
- AKIRIN2 (akirin 2)
- CREBRF (CREB3 regulatory factor)
- ERVK-2 (endogenous retrovirus group K member 2)
- ERVK-12 (endogenous retrovirus group K member 12)
- ERVK-22 (endogenous retrovirus group K member 22)
- ERVK-11 (endogenous retrovirus group K member 11)

UMLS: C0263680
